Gene list: Postpiriform transition area, layers 1
Species: Mus musculus
Database: Enrichr library Allen Brain Atlas
Set type: genes expressed above or below the brain average in a brain structure
Resource: http://www.brain-map.org/

Up-regulated or higher (301):
A1cf, Aadac, Abcc1, Abcg2, Abhd14b, Abhd16a, Acvr2a, Adad2, Adgrg2, Agtr1a, Akirin1, Anapc7, Angptl7, Ankrd26, Ankrd49, Antxr2, Arf6, Arhgap17, Artn, Asf1b, Astl, Atg10, Atg12, Atoh8, Avpr1a,
Barx2, Bccip, Bop1, C11ORF84, C12ORF42, C17ORF50, C7ORF34, Cables1, Calhm4, Cavin2, Cbr1, Ccdc148, Ccdc22, Ccdc39, Ccdc57, Ccdc59, Ccdc70, Cd209a, Cd226, Cd274, Cd68, Cdkn2b, Cdyl, Cenpn, Cep152,
Cetn3, Cgrrf1, Chek1, Ciao1, Clic5, Cln6, Clrn3, Cnga4, Commd10, Crh, Cstf3, Dcbld2, Dnajb12, Dnajc16, Dnajc28, Dok2, Dr1, Dsc3, E2f2, Ebna1bp2, Efna1, Egln2, Eif2ak3, Eif3b, Entr1,
Erlin2, Erf, Etnk2, Ets1, Fam124a, Fam149b, Fance, Fbxl6, Fcrl1, Fdft1, Ffar2, Fgl1, Filip1, Foxc1, Foxj3, Fsd2, Fstl3, Fuca2, Garin5a, Gins3, Gins4, Gle1, Gmpr2, Gnat3, Gnpnat1,
Gpr155, Gpr156, Gpr45, Gpr61, Gpr62, Gstm2, Gtf2a2, Gtf2h1, Hand1, Ppox, Heatr1, Hes5, Hesx1, Hhipl2, Higd1c, Hipk4, Hlcs, Hmg20b, Hook2, Hoxc12, Hoxd4, Hsd17b13, Hsd3b1, Hspa14, Dap,
Ikzf1, Ipo13, Irgc, Irx6, Itga2b, Kansl1l, Kcnc4, Kcnmb1, KIAA0020, Kif15, Krt28, Lamb2, Lars2, Lgr5, Lhfpl1, Lhx2, Limd1, Lime1, Lpar4, Lpcat3, Luzp2, Ly96, Macrod2, Mamstr, Mapk14,
Mapk3, Mapk7, Marchf4, Mcrip2, Mdc1, Mdfic, Med23, Med24, Mep1a, Mip, Mkln1, Mrpl44, Mrps33, Msc, Mybph, Myo1h, Myof, Myrip, Nanos2, Nap1l4, Nkain2, Nlrp5, Npbwr1, Nr2f1, Nuf2,
Nvl, Oprk1, Osbpl10, Osbpl6, Otol1, Pakap, Pax9, Pcnx1, Pde6d, Phtf2, Pibf1, Pik3ap1, Pkia, Plaur, Plcz1, Podnl1, Pold4, Ppfia2, Ppp1r9b, Prkcz, Prkg2, Ptcra, Ptges3l, Ptpn22, Ptpn6,
Ptprk, Pts, Ptx3, Pyy, Qtrt1, Rab19, Rab43, Rabep2, Ralb, Ralgps2, Rassf7, Rbm10, Reep6, Rexo2, Rfx3, Rfx7, Rgs14, Rhpn1, Riox2, Rnf130, Rpl3l, Rps7, Rpusd4, S100a9, Sass6,
Scn4a, Scnn1a, Sec16a, Sec22a, Sh3bp1, Sh3bp4, Shisal2b, Slc17a4, Slc19a2, Slc25a35, Slc26a8, Slc34a2, Slc35a4, Lat2, Slitrk5, Smoc1, Smpd4, Snx12, Sox18, Sox6, Sp7, Spag11b, Spata24, Ssh1, Ssr3,
Sstr1, Stx11, Sun5, Tapbp, Tas2r139, Tbc1d10b, Tfpt, Tgfb3, Tiam1, Tlr1, Tmc6, Tmem11, Tmem247, Tmem38a, Tmprss11e, Tnni3, Topors, Tpp1, Traf3ip2, Traf7, Trh, Trim56, Twsg1, Txk, Ubiad1,
Ubl4b, Ucma, Ucp1, Uevld, Unc119, Ush1c, Usp1, Usp10, Vangl2, Vdr, Vps37a, Wdr18, Wdr33, Wdr72, Wrap53, Xpo7, Yju2, Ypel1, Zbtb34, Zbtb40, Zdhhc1, Zfp277, Zfp316, Zfp652, ZNF226,
ZNF280B

Down-regulated or lower (300):
A4galt, Abcb10, Acrv1, Acsl5, Actr1a, Adgrb3, Adgre5, Ahcy, Ahr, Aldh9a1, Alpi, Ambn, Ampd3, Ankrd24, Anxa5, Ap2a1, Arhgap19, Arhgef10l, Arl3, Arrdc5, Aspa, Atad5, Atp1a2, Awat2, Bcl6b,
Bend3, Bsnd, C11ORF52, C11ORF65, C14ORF119, C1galt1c1, C1ORF50, C3ORF20, C9ORF152, Cacna2d2, Carmil1, Cbx3, Cct3, Cct8, Cd82, Cdc37l1, Cenpf, Cenpo, Chat, Chchd10, Ckap5, Ckb, CLCA4, Clcf1, Cldn11,
Cma1, Col11a2, Copa, Cox4i1, Cpeb2, Cpsf1, Cryab, Cs, Csf1, CSHL1, Csrp1, Ctdsp2, Ctnna1, Cyp11a1, CYP2F1, CYP4F8, Cyp51, Daam1, Dbr1, Ddr1, Ddx28, Dennd4b, Dnajc5b, Dnajc6, Dnmt1,
Dnmt3b, Dock11, Dock7, Dpep2, Dynlt5, Elf1, Elovl6, Endog, Eno3, Enpp4, Enpp5, Ergic2, Esam, Fads6, FAM127A, Fbxo28, Fbxo33, Fchsd1, Fibp, Fitm1, Fkbp4, Fndc5, Fnta, Foxr1, Frs3,
Fryl, Gab1, Gabrg3, Gemin7, Ghitm, Glis2, Gnb3, Golgb1, Gpank1, Gria4, Gsn, Gstm1, Gstz1, Hadhb, Hapln4, Hcn3, Hdac2, HIST2H3A, Hspa5, Hspa9, Hspe1, Idh2, Igf2bp1, Il15ra, Il5,
Ints7, Iqsec1, Iqsec3, Itgb1, Itm2a, Kcnj10, KIAA1217, Kif13a, Kifc3, Klk10, Klk6, Kpna7, Kremen2, Ldb1, Lilrb4a, Lingo4, Lipa, Lmo4, Lpar1, Lpin1, Lpo, Lrrc10b, Lynx1, MAGEA11, Manba,
Map2k6, Mast1, Mbnl1, Mcm8, Mdh2, Mefv, Mid2, Mif4gd, MMP23B, Mob3b, Mobp, Mog, Mon1b, Morn2, Mag, Mxd3, Ncoa4, Ndrg1, Ndufab1, Neurl2, Nfib, Nipbl, Nipsnap1, Nog, Npdc1,
Nr5a1, Nt5c3, Ntn4, Nup58, Opalin, Or6f1, Or8i2, Ormdl1, Paqr6, Paqr7, Pbld1, Pbx1, Pcdhb2, Pcyt2, Pes1, Pex13, Pex7, Pgm3, Phactr3, Phactr4, Pip4p2, Plcb4, Plekhh1, Plp1, Plp2,
Pnpla5, Podxl2, Ppie, Ppp1r14a, Ppp2r3a, Mbp, Prom1, Psat1, Psen1, Ptar1, Ptgds, Rab11a, Rab20, Rab31, Rab3il1, Rai1, Rarres2, Rbl2, Rbm27, Rbms1, Rcan2, Rgs11, Rhbdd2, Rnaseh2c, Rpl14,
Rpn2, Rps14, Rttn, S100a3, Scarb2, Scn7a, Scrib, Scrn2, Sema4g, Septin7, Aig1, Sfi1, Sfswap, Sfxn5, Sgo2a, Shc1, Shd, Shroom4, Sirt2, Slc12a3, Slc28a3, Slc34a1, Slc35e1, Slc37a2, Slc38a2,
Slc43a3, Slc44a1, Slc4a3, Slc9a1, Slc9a8, Smarcal1, Smg7, Snx19, Sod1, Spag8, Spast, Srp72, Stag2, Sucla2, Suclg1, Sv2a, Tagln3, TAS2R10, Tbx2, Tcp11x2, Tdrd1, Tent5a, Them5, Tmbim1, Tmem239,
Tmx2, Tnfsf14, Tomm20, Tor1b, Treml2, Trex2, Trim50, TRIM6-TRIM34, Trnt1, Tsc22d3, Tspan2, Ttc27, Ttyh2, Ube2u, Uqcr10, Usp42, Usp54, Zbtb49, Zfhx4, Zfp30, Zfp560, Zic3, ZNF251, ZNF444, Zswim2
